negative regulation of aggrephagy
Bos taurus, Gene Ontology annotations

Any process that stops, prevents or reduces the frequency, rate or extent of aggrephagy.

Identifier: GO:1905336
Synonyms: down regulation of aggrephagy; down-regulation of aggrephagy; downregulation of aggrephagy
Parent terms: is a negative regulation of macroautophagy; is a regulation of aggrephagy
Regulates: negatively regulates aggrephagy
Aspect: biological process
Evidence codes: IEA electronic annotation

Genes annotated directly (1):
- HDAC6 (histone deacetylase 6): involved in, IEA
